Organism: Homo sapiens
Source: Harmonizome dataset GeneSigDB Published Gene Signatures
Set type: PubMedID
Association: gene-PubMedID associations by PubMedID of publication reporting gene signature
Measurement: association by data aggregation

Genes (147):
CAP2, FIRRM, BEX4, EYS, ABCA3, EGR3, SOCS2, OPCML, EVL, MKI67, E2F1, CDKN1C, NCAPG, HERPUD1, ANXA1, GATA3, L2HGDH, SFPQ, SPATA1, SERPINA3, TOP2A, RUBCNL, RAB26, IL1R1, F10,
RAD54B, DUSP1, RCAN1, ADPRM, CYP1B1, FOXA1, CDC42EP3, ARTN, THBS1, DUSP7, ABCD3, TRIM10, GABRR1, PIK3IP1, CREB3L4, SGPP1, RGL1, ITGB6, TIMELESS, TENT5A, TPPP, MAF, ITM2C, DUSP6, CDK1,
DKK1, CLU, GEM, SGK1, C19orf33, CCN1, LEPR, RAD51B, CSRNP1, CLDN5, DST, SPDEF, KRT7, CPVL, PLEKHA8, ARHGEF16, FLAD1, CORO2A, DCAF10, NEDD9, H3C10, FAM13A, CTBP2, PRC1, KIF4A,
SEL1L3, GPR183, AR, ZNF696, CD79B, MAMDC2, NDRG4, CYP2B6, PTGS1, VTCN1, RHOU, THEMIS2, ARID5B, KIF15, MB, CDKN1A, PLTP, CXCR4, MITF, AURKA, BHLHE40, ADAMTSL4, CELSR1, CFAP58, RRM2,
SKAP2, VAV3, FOS, S100A9, MACC1, PLCL1, TREM1, BIN1, CDC14B, ESPL1, ADAM28, APTX, SENP6, ZFP36L2, CISH, KLF9, E2F8, CXCL3, CKMT1A, H2BC12, FCER1A, SEMA6B, SLC19A1, NFATC1, CYP4F8,
H2BC21, KLF4, LOX, KIF2C, CTSS, JUN, NCF4, TYMS, AKR1B10, FYN, PTGDR, DSCC1, CRABP2, NR2F1, IGF1R, FKBP4, CRAT, CSF2RB, C3, C6orf141, PLK4, EPS8L1

Gene set: 18338247-SuppTable1
Study: PMID:18338247
Link: http://genesigdb.org/genesigdb/signaturedetail.jsp?signatureId=18338247-SuppTable1
